Organism: Homo sapiens
Source: Enrichr library PFOCR Pathways 2023
Set type: genes read from a pathway figure of a published paper
Resource: https://pfocr.wikipathways.org/

Genes (11):
- ARC (activity regulated cytoskeleton associated protein)
- BDNF (brain derived neurotrophic factor)
- CA1 (carbonic anhydrase 1)
- CA3 (carbonic anhydrase 3)
- CFP (complement factor properdin)
- FH (fumarate hydratase)
- FLNB (filamin B)
- GC (GC vitamin D binding protein)
- NR1I3 (nuclear receptor subfamily 1 group I member 3)
- PC (pyruvate carboxylase)
- PCX

Gene set: PMC6089339 F7
Study: PMC6089339
